Organism: Gallus gallus
Source: Gene Ontology annotations
Aspect: biological process
Evidence codes: IEA electronic annotation

Genes annotated directly (3):
- TRAF2 (TNF receptor associated factor 2): involved in, IEA
- PTPN6 (protein tyrosine phosphatase non-receptor type 6): involved in, IEA
- LCK (LCK proto-oncogene, Src family tyrosine kinase): involved in, IEA

GO term: CD27 signaling pathway
The series of molecular signals initiated by the binding of the cell surface receptor CD27 to its physiological ligand CD70, and ending with the regulation of a downstream cellular process, e.g. transcription.
Identifier: GO:0160162
Parent terms: is a cell surface receptor signaling pathway
